# positive regulation of tight junction disassembly

Organism: Gallus gallus
Source: Gene Ontology annotations
Aspect: biological process
Evidence codes: IEA electronic annotation; ISS sequence or structural similarity

Any process that activates or increases the frequency, rate or extent of tight junction disassembly.

Genes annotated directly (2):
- TGFB3 (transforming growth factor beta 3): involved in, IEA
- TGFBR2 (transforming growth factor beta receptor 2): involved in, ISS PMID:12589747

Identifier: GO:1905075
Synonyms: positive regulation of occluding cell junction disassembly; positive regulation of occluding junction disassembly; up regulation of occluding cell junction disassembly; up regulation of tight junction disassembly; up-regulation of occluding cell junction disassembly; up-regulation of tight junction disassembly
Parent terms: is a positive regulation of cellular component organization; is a regulation of tight junction disassembly
Regulates: positively regulates tight junction disassembly
